Organism: Homo sapiens
Source: GeneSigDB
Tissue: Esophagus
Study organism: Human
Platform: affy_Hu6800
Source paper: PMID 12874028, Table11

Genes (95):
KIF2C H3-3B PSMC3IP ITGB3BP CCNB1 TUBA4A RPA3 BIRC2 NR4A1 CDK1 BRCA1 CSE1L TUBG1 CHAF1A RPL39L CENPA E2F1 KPNA2 UBE2C H2AZ1 PRIM1 PLK4 MELK DHFR TOPBP1
YWHAH CDC25C RBBP7 CKS2 NUP153 GABPB1 GINS1 PCLAF MCM4 CCNA2 CDKN3 HNRNPA1 TK1 RRM2 PCNA HMGB2 TUBB TTK STMN1 MKI67 KIF14 CCNF RAD21 LMNB1 TOP2A
CKS1B TRIP13 MCM7 SMC1A PRKDC RRM1 PSIP1 KIF20B DUT NEK2 DNMT1 DLGAP5 DDX39A MYBL2 TROAP MYBL1 CKAP5 ARL6IP1 MLH1 RB1 CENPF UBE2S CDC7 PLK1 POLA2
HMMR TMEM97 RFC4 FOXM1 NCAPD2 H2AX CENPE EZH2 CDC20 KIF23 BARD1 KIF11 RCC1 RFC3 MCAM MTHFD1 MCM3 HNRNPA2B1 NCAPH MCM5

Signature: Esophagus_Barrett03_104genes
Table 1 Biological Function of Genes in TP53?/? Tetraploid Cluster
